Hepatitis B virus subtype adw2: curated Gene Ontology annotations
Source: UniProt-GOA
Evidence codes: IPI physical interaction

protein binding (molecular function, GO:0005515)
- X (Protein X): enables, IPI with UniProtKB:Q8NEB9 PMID:20142477
